Relations of Homo sapiens BOLL in MSigDB transcription factor motif sets, through Pathway Commons

BOLL has its expression controlled by MAZ; MEF2A.